microRNA set: UCP2
Species: Homo sapiens
Database: miEAA, miRTarBase mature

microRNAs (19):
hsa-miR-6873-5p, hsa-miR-765, hsa-miR-4510, hsa-miR-7106-5p, hsa-miR-6127, hsa-miR-6133, hsa-miR-15a-5p, hsa-miR-4756-5p, hsa-miR-6758-5p, hsa-miR-4739, hsa-miR-484, hsa-miR-6130, hsa-miR-1321, hsa-miR-6856-5p, hsa-miR-3150b-3p, hsa-miR-6129, hsa-miR-133a-3p, hsa-miR-4784, hsa-miR-139-3p
